Organism: Homo sapiens
Source: Enrichr library Rummagene kinases
Set type: gene sets mined from supplementary tables of open-access papers
Resource: https://rummagene.com/

Genes (585):
CDKN1B MIEN1 CYSTM1 SLC20A1 GALNT3 RNF19B GRAMD1C NDRG1 HSP90B1 STC1 IL1RAP YAP1 KDM7A SRPX2 TEF MXI1 SLC2A3 BSDC1 LDAF1 PDGFA MZT2B HES1 QPCTL RPL27A USP3
PITPNM2 TPP1 DNAJC4 NIPAL3 TRIQK GRAMD1B OAF DLC1 OSBPL6 SIX1 PLD3 WWTR1 SERPINE2 HSPB2 LHPP KLF4 AMN1 MIDN MOGS ARL6IP5 BCL6 FBLN5 CSF1 MCTP1 PPP1R15A
ALDOC APOBEC3D VAPA TM4SF1 DBP SAA2 GABBR1 PAPSS1 MAP9 TGIF1 EIF2S3B TPM4 PIM1 RSRP1 GRPR EPHA2 PLAC1 BHLHE40 CRY2 LCP1 RRAS MPZL2 UBE2H PDLIM5 SLC2A14
TNFRSF10B CCN1 TIFA ARHGAP17 B3GNT5 PML RUSC2 AKR1B1 ABHD14B IRF9 NFKBIZ RGS2 BCKDHA CORO2A CTSH TMEM167B OTUD1 PHF21A ARHGEF3 PER1 HEATR6 DDT METRNL ACSS2 TM7SF3
MYZAP TJAP1 AKR1C3 FIGN SPRY4 NRP2 ADPRM PSMC6 ERO1B STING1 ACSL5 ATF7 LTBP4 SEL1L3 DDIT3 HK1 BACH1 YPEL3 GNAZ CD55 POLR2M GBP3 IFIH1 COL6A2 CCNB1IP1
CTSD MXRA7 HEBP1 MEF2D MTMR3 FBXL5 CSF3 RFPL4AL1 NUAK2 LGALS3 DNAJC7 RPS25 NAP1L1 ATG13 PHLDA1 ACOT13 TGFBR3 PLAT TIMP1 DXO TBC1D15 UBA6 NAMPT PNPLA7 SIL1
S100A6 BIRC3 PLK2 FAH LEPR IL6 WFDC2 POLR1D SOD2 ELL2 POU2F1 SDC3 ZNF277 CUX1 KDM5C VAT1 MBNL2 SSPN MFGE8 LIF GRN CD9 MTMR11 SPIDR APOBEC3H
IER5 ADAMTS1 KLF3 EPAS1 LDOC1 BLVRB ABCC3 PRSS3P2 RORA G0S2 RBM7 AKR1C2 DDIT4 UFM1 CREM KLHL24 ALDH7A1 CREBRF NOP53 MYCBPAP BET1 NR1D1 PRSS2 PIM3 SGK1
SNAI1 PROCR SNX33 REL NR1D2 MAFF WDFY2 RFPL1 TMEM53 CTSB GBP2 FHIT MXD1 UBA1 SIAE IL1A ABTB2 RFPL3 YOD1 HBP1 ARG2 DAB2 RFPL4A ITGA5 AHR
SAA1 ANG R3HDM2 CLK3 WDSUB1 POGZ STARD4 PLEKHA2 NOL4L PROS1 MYADM CIRSR CTH STK17B HCFC1R1 JMY DUSP6 ZFP36 FHIP1A ARL5B GATA2 SRGN GADD45A PAQR5 PYHIN1
F11R BCAT2 HNRNPK VGLL4 FEZ2 GABARAPL3 HBEGF VPS28 LRRC8A SLC11A2 KLF9 GALC HERPUD1 LRMDA PFDN5 POLR3D CNOT8 STAT2 ZNF143 FOS RBFOX3 WDR48 RAC2 NOCT CXCL1
LIPG CISH COX7B EAF1 NFKBIA RAP2C GAB4 PELI1 PRTG ITPRIP SQSTM1 IGFBP7 BCLAF1 WBP2 TCP11L2 GLRX THRAP3 ANKZF1 TMEM71 SLC25A23 ERICH2 SDC4 RPL22L1 FURIN SNCAIP
YPEL2 RBM26 MAPRE3 PPP1R3B FKBP14 EFNA1 PLAAT3 GABARAPL2 TIAL1 CLK1 ERN1 TOMM7 BRK1 CIB1 PPARG RARB CFB CPEB2 CSRP1 SERTAD1 BMP2 HSD17B7 OSER1 NNMT LAMB3
ATP13A3 JUNB GPCPD1 APOBEC3F EPGN CCNG2 ANXA6 TNFRSF10A PRKAB2 ADGRG1 H1-10 YPEL5 RHOB CBLB S100A13 AP1G2 PRSS3 CD274 CLK4 FOSB NUP210 OGA SACK1B UBALD2 HSPA5
SERPINA1 CXCL3 PTK2B SCAMP1 CAMLG TMEM158 RPL36A BHLHE41 CREB5 DENND3 LMBR1L DUSP5 SEMA4B FBXO32 MMP14 HSP90B2P GABARAPL1 ZC3H12A RAB11FIP5 TSC22D3 TNFSF15 DPYD JARID2 SLC25A37 PVR
RGS3 ACSF2 DEPDC7 PPDPF MAN2B1 NBR1 EIF2S3 CRAT INSIG1 PPARGC1A HDAC5 PLAUR ARPC3 TNFRSF11A THSD4 SAT1 PCGF1 DHRS1 MAGED1 PDE4D ECSCR JUN MGST3 LIPH NAV1
ALDH2 H6PD PHLDA2 LEMD2 DUSP10 ASS1 SEC61G TGOLN2 CHMP2A APOBEC3G MPST SPRY2 NR4A2 NR4A1 LGALS3BP COG5 MLXIP CALCOCO1 MAP3K7CL UGCG C3 B4GALT3 IRF2 SERPINE1 SERTAD2
PTX3 IRF1 CAPG CSNK1E NFYA S100A3 GMFG ASB1 CREG1 RING1 DLG4 JAG1 KLHL15 ERRFI1 TNFRSF10D SP110 TPTEP2-CSNK1E WDTC1 FBXO8 TXNIP SERPINB9 TAPBP RNF19A GLIPR1 GBP1
PLEKHM3 TTC23 GPX4 ATP6V1F PNRC1 STK4 APOBEC3B TPD52L1 IRAK2 PSMB9 ROPN1L RYBP PLAG1 CHRM3 CST3 GAB2 LRRC75B RPL7A PMAIP1 TMEM156 DNAJB9 CA9 CSF2 TP53INP1 CEBPB
PTH1R TRAPPC4 DDTL ST3GAL1 MZT2A NIPSNAP1 CDA CDCP1 SAT2 DBNDD2 EIF4A2 ICAM1 PPM1B ZBTB43 TNFRSF10C RIPK2 SIK1 AKR1C1 ETS2 POLD4 SH3RF2 PRSS1 FGD6 BCL3 IER3
KYAT1 MYLIP LATS2 IL1B CHMP1B GRAMD1A HINT3 FAM8A1 GCOM1 HES7 JUND LOXL1 ZBTB20 POLR1H BLOC1S1 MYOF EGR1 ARRDC3 CLDN12 RUNX2 SRPX TTLL3 ATF3 GYPC SLC16A1
BBS9 LDLR GADD45B CACNB4 KLHL36 RFPL2 DUSP1 PLA2G4A R3HDM4 RALGDS C1S TRIB1 VPS8 AKR1C4 LPCAT4 IL1RAPL1 CXCL2 TIPARP SHANK2 CD276 TSC22D2 SELENON DRAM2 BDH2 CELF2
CERCAM CHD2 P2RX4 MID2 RTN2 FHL1 MIIP CALB2 OS9 DALRD3 LRP10 DGKD CTBP2 MNDA TTC39B CSRNP1 ELP2 MCL1 KLF7 IER2 CCN2 KLF6 PER3 TRAF3IP2 RPS3A
ZFP36L1 LGALSL CUL7 PELI2 UBE2L6 ARFGAP3 TNFAIP3 IDH2 ZER1 KCTD13

Gene set: PMC8933915-12935 2022 2542 MOESM1 ESM.xlsx-MDA-MET Vs MDA-CTR-Unnamed 13 MET
Study: PMC8933915
